microRNA set: Carotid Artery Diseases
Species: Homo sapiens
Database: miEAA, HMDD precursor

microRNAs (2):
hsa-mir-222, hsa-mir-221
